Organism: Homo sapiens
Source: ChEA3 tissue library, cervix
Content: genes co-expressed with the factor in samples of this tissue

Co-expressed genes (300):
POLRMTP1, INPP5J, ALG3, MMP15, PRICKLE3, CCNO, RHOV, DNMT3B, BPIFA2, SBK2, PRMT7, NPTX1, OTX1, DMAP1, PODXL2, BSG, MAPK4, WNT6, TJAP1, HOXC6, FYN, CLK2, LRFN1, ATN1, TLE2,
C6orf136, PELP1, DLX3, ADAMTSL5, IGSF8, NHLH1, TRABD2A, MNX1, CAMK2N2, MGAT5B, RP13-128O4.3, HHIPL2, LTBR, USP42, BPIFB4, HEY2, CALY, HOXC11, BARX1, CXXC1, MT-ND4, DRD4, SYT7, FGD1, YJEFN3,
MIF, USP21, GRINA, FAM229A, EFNA2, MCIDAS, GOLGA8UP, USP2, RNF44, CH507-9B2.2, SCARB1, TRAP1, ABCC11, RTN4R, NXPH4, OTOF, UCN, SLC7A5, PLIN4, PRTN3, SETD1A, VTN, NKD2, GALR3, NEURL1,
HPD, AC009065.1, DLX4, QRICH1, GRIN2D, DNAJA3, HOXB5, UNK, REEP6, MDC1, HMG20B, CACNG3, HOXC13, MLF2, ANKRD13B, RPRM, DCAF1, NPRL3, CD70, ATP6V0C, ZGLP1, COASY, UBE2O, ISM1, PRRT1,
CCDC116, CSAG4, RTN4RL2, CCER2, PPP1R14D, CTD-2410N18.5, AC112497.1, RP11-80H5.5, TLX3, ADM5, DDX54, LONP1, SPIRE2, RP11-159J3.1, CEBPA, PVRIG2P, IRX3, CRYBB3, DNAJC6, RP11-174O3.1, TRMT1, PITX3, NKX2-8, CTD-2587H24.4, KRTAP5-1,
STXBP1, BAIAP2L1, HOXC9, ASIC3, HOXC4, XAB2, TEAD4, CAMSAP3, AC003006.7, ZIC2, DNMT3L, HOMER2P1, FAM78A, RP5-1061H20.3, RAP1GAP2, CELSR2, ZNF296, RPLP2P1, CTB-162E12.1, ORAI1, AMHR2, ANXA11, RNPS1, FBXL16, DNAAF3,
TSEN54, SETD1B, RP11-352E6.2, FOXO6, BCL9, PHF12, SPATA46, ICAM5, SOX18, TRIP10, RP1-4G17.5, CRTC2, RP1-169K13.3, SORCS2, LGALS3BP, HSPB7, RBMXL2, CLTCL1, STARD8, SNX19P3, KIF22, SLC25A39, AKAP17A, DDA1, SRIP3,
CBX4, HOXD11, RPS16P9, LLNLR-304A6.2, NKX2-1, PPRC1, AL034550.1, CBX2, ATXN7L2, LYPD3, SELENOO, CCDC166, ZNF385A, CLPTM1L, RWDD4P2, DDX41, RP11-425L10.1, RP11-342M3.2, LRRC26, MEF2B, IL17REL, TM4SF4, INO80E, CTC-554D6.1, CYCSP6,
P2RX5, AMH, MKRN4P, TMEM92, ELOVL3, C1QTNF6, RPAP1, CCDC137, RRP1, RP11-831H9.11, AC009299.5, CLDN15, SUGP1, CLASRP, PPAN, RTN2, ISL2, RP11-474G23.1, RPS2P35, RP11-419C19.3, P2RX6P, SOX12, CD19, HSBP1L1, ENTPD2,
KRI1, IDH3G, DRC4, LAMA1, RHBDD2, IQSEC2, NOP2, ZC3H18, POR, SMARCA4, CHERP, PHYHIP, P2RY6, ANO8, AC006011.4, METTL26, ZNF384, FZD2, PDXP, CBFA2T3, BCOR, CITED4, RPL18P13, DUSP16, P2RY11,
DDX23, SNCG, MRPL23, PTPN23, TUFM, KLF18, ESRP2, ZNF77, REPIN1, MTND1P15, MCAT, TRIM6-TRIM34, CDK18, SIGMAR1, DUSP8P5, FAM171A2, ZG16B, BTN1A1, FAM222B, RPL18AP15, MAP3K10, ZNF213, SGCA, CNNM3, ASS1P4,
B4GALT3, CHKB-CPT1B, CARS2, URGCP-MRPS24, MRPL4, MAGEA12, WBP2, IRX5, CPSF7, GPER1, ELANE, PTBP1, ZMYM3, AUP1, S100A1, PLPPR2, RP11-317N8.4, UNC5A, TMEM37, RTN4RL1, FOXA1, PTGES3L-AARSD1, S1PR5, TUBBP10, KCNQ4

Transcription factor: TFAP2A (transcription factor AP-2 alpha)
